Chalinolobus tuberculatus: curated Gene Ontology annotations
Source: UniProt-GOA
Evidence codes: ISS sequence or structural similarity

mitochondrial inner membrane (cellular component, GO:0005743)
- MT-CYB (Cytochrome b): located in, ISS
- MT-ND4L (NADH-ubiquinone oxidoreductase chain 4L): located in, ISS

respiratory chain complex I (cellular component, GO:0045271)
- MT-ND4L: part of, ISS

NADH dehydrogenase (ubiquinone) activity (molecular function, GO:0008137)
- MT-ND4L: enables, ISS
